# steroid 17-alpha-monooxygenase activity

Organism: Sus scrofa
Source: Gene Ontology annotations
Aspect: molecular function
Evidence codes: IBA biological aspect of ancestor; IEA electronic annotation; ISS sequence or structural similarity

Catalysis of the reaction: a C21-steroid + O2 + reduced [NADPH--hemoprotein reductase] = a 17alpha-hydroxy-C21-steroid + H+ + H2O + oxidized [NADPH--hemoprotein reductase].

Genes annotated directly (1):
- CYP17A1 (cytochrome P450 family 17 subfamily A member 1): enables, IEA; ISS; IBA

Identifier: GO:0004508
Synonyms: steroid 17-alpha-hydroxylase activity; steroid 17-alpha-hydroxylase-C17-20 lyase activity
Parent terms: is a steroid hydroxylase activity; is a oxidoreductase activity, acting on paired donors, with incorporation or reduction of molecular oxygen, reduced flavin or flavoprotein as one donor, and incorporation of one atom of oxygen
